Organism: Schizosaccharomyces pombe
Source: Gene Ontology annotations
Aspect: biological process
Evidence codes: IBA biological aspect of ancestor

Genes annotated directly (2):
- SPOM_SPCPB1C11.03 (cysteine transporter): involved in, IBA
- SPOM_SPBPB10D8.01 (cysteine transporter): involved in, IBA

GO term: L-cysteine transport
The directed movement of L-cysteine into, out of or within a cell, or between cells, by means of some agent such as a transporter or pore.
Identifier: GO:0042883
Parent terms: is a sulfur amino acid transport; is a neutral amino acid transport; is a L-amino acid transport
Child terms with annotated genes: L-cysteine transmembrane transport (2)
